# mitochondrial tRNA processing

Organism: Drosophila melanogaster
Source: Gene Ontology annotations
Aspect: biological process
Evidence codes: IMP mutant phenotype

The process in which a pre-tRNA molecule is converted to a mature tRNA, ready for addition of an aminoacyl group, in the mitochondrion.

Genes annotated directly (3):
- mldr (mulder): involved in, IMP PMID:27131785
- rswl (roswell): involved in, IMP PMID:27131785
- scu (scully): involved in, IMP PMID:27131785

Further genes annotated to more specific terms (12):
CG6345, Pus1, CG32281, CG18528, CG2100, RNaseZ, Nfs1, CG7849, CG31381, CG3021, CG4610, Tcs4

Identifier: GO:0090646
Parent terms: is a mitochondrial RNA metabolic process; is a mitochondrial RNA processing; is a tRNA processing
Child terms with annotated genes: mitochondrial tRNA modification (11); mitochondrial tRNA 5'-end processing (3); mitochondrial tRNA 3'-end processing (2)
